Organism: Homo sapiens
Source: ChEA3 tissue library, colon
Content: genes co-expressed with the factor in samples of this tissue

Co-expressed genes (300):
KDM2B RBM26 NCBP3 NOL9 CEP135 SFSWAP POLE EDRF1 DDX19A MDN1 NPLOC4 CSPP1 FNBP4 LRRC37A4P MED13L ZGRF1 ZBTB40 ANAPC5 NAA25 TUT4 CCDC150 KANSL1 MED17 ANKLE2 USP49
SUGP2 TTF2 FBXO22 CEP95 DDX55 ZNF121 NRDE2 UBAP1L PTPN2 KNTC1 NKTR GEN1 THOC5 ICE2 ATM MSH5 TRIM66 RBM28 TNRC6C ZNF621 TNRC6A TUBGCP4 S100PBP DDHD1 DNAJC7
CEP128 CCDC66 PCNX4 GON4L MTAP AGO3 PAXIP1 TMEM120B ZNF207 ZCCHC8 FANCD2 PCNT VIRMA MMS22L RAD54L2 ZNG1A ARIH1 UHRF2 RP11-124L9.2 PRP4K KCNC4 GSTO2 CEP97 TBC1D32 STAG3
LIMD1 TRMT44 PAXBP1 IMPG2 DDX51 EXOSC2 MCM8 NBPF9 SRRD ZNF778 HERC2P9 CCNYL2 TRIM41 AFG3L1P DDX10 ARHGAP11B METTL16 HELLS ZNF639 NSD2 PDE12 MARK3 KPNA5 USP33 VTI1A
SREK1 HNRNPH1 BDP1 OTUD3 SOD2 URB1 KRR1 DFFA THADA RBSN ZNG1E MTPAP AP1S3 RP11-10O17.1 PCNX2 MGA BTAF1 GNL2 ZNF589 STAG3L5P SMG1 YTHDC2 DOCK5 LRP2BP CFAP54
HELB POLR1A TASOR2 BPTF RPAIN WASH5P FEM1A MIR9-1HG ZNF594 ZBTB37 ADAT2 ZNF431 QTRT2 DZIP3 CCP110 FOXD4L5 BLOC1S6 DNTTIP2 TERF2 CHAF1B RAD51D ZNF8 MCM3AP TMED8 KIAA1328
SLF2 WDR73 CASP2 PIK3C3 MAP3K12 ASB14 KAT7 RAB21 ZNF788P COL4A4 KLHDC4 STK3 HIF1AN KICS2 MYH15 ATP6V0A2 NEU3 BRIP1 TMEM212 MORC4 MED9 MED12L XRCC2 VPS53 INO80
LRRC37A2 ODF2L CHD2 LRCH3 ARSG RBM19 SRSF4 RBM25 UBR5 AL354822.1 MTF2 SENP6 TMEM45A ZNF670-ZNF695 STXBP4 MYCBP2 DMTF1 ZNF117 ZNF738 ZFYVE26 SLTM RPAP2 AC004813.1 USP46 TMEM182
ANGEL2 ADAMTSL3 TYW5 CICP27 ALOX12P2 RP4-800G7.2 PARP6 SF3B3 SIM2 HEATR6 R3HDM1 CEP78 ASTN2 MAB21L3 SFT2D2 C3orf62 INTS6 ZNF544 SHPRH PTCD2 SLC13A4 DNAJC10 HYPK CYSLTR1 CPSF6
ZNF7 ZNF695 AFG2A RP11-47I22.4 ICA1L ZNF519 GRIN2B MTMR9 PIAS2 AARS2 ANKRD36BP2 CFAP418 TIAL1 SETD5 EXOSC6 ATR PMS2CL ZNF107 NUGGC ZNF264 ARID1A GVQW1 ATP9B CENATAC G2E3
CLCC1 TSC1 GMEB1 NFAT5 FOXK1 MPV17L MPHOSPH9 AACSP1 TRIM72 ZBTB8A SEC31B ACTR3B MIPOL1 SACS ATXN2 N4BP2L2 XPNPEP3 TBC1D30 ZNF101 TLCD5 KITLG ZNF714 KIAA1958 LTO1 PPIP5K2
FBXW7 MED28 NSD1 ZCCHC4 GOLGA6L9 TRIM52 SKA1 BRWD1 METTL8 ASB3 AC109486.1 ST3GAL2 ESCO2 ANKRD18A TICRR AHCTF1 AL023806.1 TBC1D8B ALMS1 HERC2 DEPDC5 TAS2R4 CSPG4P12 NEDD4 ZNF37BP

Transcription factor: PRDM15 (PR/SET domain 15)
